microRNA set: TTLL12
Species: Homo sapiens
Database: miEAA, NPInter mature

microRNAs (21):
- hsa-miR-1301-3p
- hsa-miR-30d-3p
- hsa-miR-30a-3p
- hsa-miR-3202
- hsa-miR-1827
- hsa-miR-636
- hsa-miR-107
- hsa-miR-764
- hsa-miR-30b-3p
- hsa-miR-16-1-3p
- hsa-miR-2116-3p
- hsa-miR-193b-3p
- hsa-miR-296-3p
- hsa-miR-324-3p
- hsa-miR-30e-3p
- hsa-miR-103a-2-5p
- hsa-miR-212-5p
- hsa-miR-338-3p
- hsa-miR-187-3p
- hsa-miR-1197
- hsa-miR-30c-1-3p
